Transcription factor: Six2 (sine oculis-related homeobox 2) (part 3 of 3)
Species: Mus musculus
Database: TFLink, small- and large-scale evidence

Targets, continued:
Tbc1d15, Nxph1, Polr3b, Eif2ak3, Tbccd1, Ppig, Gxylt2, Ush1g, Mta3, Arx, Psme4, Ube2a, Ggh, Tmem229b, Gypc, Rspo1, Rps5, Spsb1, Irf8, Abl1, Sult1d1, Grk2, Usp20, Zfp281, Eng,
Cxxc5, Med29, 9130230L23Rik, Ppp1r14bl, Efcab3, Emc4, Haus3, Slc45a3, Lhx4, Fam222b, Tsn, Gstm1, Cul2, Ahctf1, Cc2d1a, Csrnp3, Cdc40, Slc40a1, Gle1, Pkia, Dok7, Zfhx2, Fgfr1, Ndufa12, Mcoln1,
Klhl26, Pip5k1b, Mtres1, Metap2, Kpna2, Xiap, Plxdc1, Tbx19, Tcaf2, Gm42669, 2310057M21Rik, Abcg2, Hrh1, Zfp950, Kcnt1, Synpo, 2210016L21Rik, Dbf4, Rsph4a, Iars1, Pmpcb, Gpatch2, Ube2j2, Arhgap27, Gfra1,
Cops9, Klf5, Scarb2, Gnb1, Btg1, Trip4, Ppwd1, Defb3, Hunk, Dazap2, Gnal, Zfp664, C1rl, Mvp, Rhbdd3, Kif3a, Pbld2, Txnrd2, Prdx5, Dgcr2, Qrich1, Cpsf7, Vezf1, Med12l, Gli3,
Vwa8, Mxd1, Nkap, Ophn1, Acbd7, Becn1, Lef1, 7530416G11Rik, Col8a1, Mtmr11, Fam3c, Pfas, Ddx51, Skp1, Fam117b, Plxna4, Cyp24a1, Trim72, Srsf1, Snx5, Elmo3, Hcar2, Mapre3, Col11a1, Pramel25,
Tmem26, Zfp938, Upf3a, Fahd2a, Clic5, Col1a2, Phxr4, Pet100, Swi5, Csnk1g3, Btbd10, Nudt17, Cdca7l, Dhx9, Pierce2, Efnb2, Smyd5, Stard13, Nipbl, Fnbp1, Apex2, Scaf1, Szrd1, Pld3, Rpl39,
Lurap1, Zfp128, Nifk, Exosc2, Tas1r1, Eprs1, Psma2, Strn3, Cilk1, Lhx2, Gins3, Rars2, Bmi1, Tent5d, Rnf44, Six1, Tmem14c, Eef1akmt4, Pdk4, Cep63, Ap1s1, Yipf6, Akap11, Mfn2, Poldip2,
Mapk12, Coq7, Lyset, Ptprj, Pcgf3, Sgcz, Grid2ip, Mark4, Dusp14, LTO1, Aqp11, Pmvk, Rpgr, Trmt10a, Amph, Ccdc82, Sipa1l3, Ccm2, Armh1, Kctd10, Lrguk, Zfp719, Psmc6, Il17rd, Dnaaf3,
Gm43738, Lpin3, Spcs1, Cfap184, Kcna2, Ssr4, Tmod3, Nectin3, Prickle3, Sdhd, Ecsit, Stat5b, Igfn1, Ift27, Orai3, Kcnj6, 3425401B19Rik, Mgat2, Slc25a27, Nt5c3, Ginm1, Moap1, Pcgf1, Ins2, Crebzf,
Sir2l1, Patj, Plec, Fanca, Efcab7, Xrcc3, Trappc9, Plcd4, Abca4, Ndufaf6, Eif2d, Nomo1, Golm2, Castor1, Prlhr, Atl3, S100a6, Mybl2, Fbxo28, Hr, Pex14, Itga11, Knstrn, Ppan, Dnajc19,
Denr, Epha3, Acp1, Anapc2, Nthl1, Ero1b, Sdccag8, Abhd11, Lig4, Rapgefl1, Exo5, Serpinb6a, Gtf3c5, Rala, Nelfb, Qars1, Phactr4, Pdzrn4, Sh3gl1, Scgb1c1, Sct, Fndc1, Ddx50, Desi1, Tnfaip6,
4930523C07Rik, Mtmr10, Sema3b, Atp9b, Etv5, Dusp3, Pidd1, Smg9, Slc25a14, Cplx2, Syvn1, Fgd1, Prpf19, Rgsl1, Alg2, Carf, Loxl3, G2e3, Kcnk10, Acsbg1, Rpf1, Gtf2h4, Mideas, Cables2, H2az1,
Med28, Gjc1, Pcolce, Mgme1, Tmem79, Eps8, Med18, Dolk, Anapc1, Gpatch3, Dcaf13, Adamts9, Fndc10, Gmeb1, Ak5, Slc25a25, Ccdc174, Chrdl2, Trnt1, Cd248, Cebpa, Il12a, Wdr5, Kif9, Hopx,
Tsga10, Tigar, Baz2b, Pold2, AI854703, Wbp4, Rock2, Rsrc2, Def6, Fam234a, Dcp1a, U2af1, Reep4, Rexo1, Obsl1, Dnajc16, Igsf5, Abi1, Gid8, Dtnbp1, Peli1, Hltf, Dnajc7, Ggnbp2, Prima1,
Tbc1d5, Gpi1, Kcnj8, Atad2, Rnf213, Rasl2-9, Ido1, Ildr1, Pdgfra, Cul9, B4galt1, Ywhae, Rnf19b, Pacs2, Vat1l, Mageb18, Igbp1, Bclaf1, Ptp4a1, Trdmt1, Il4ra, Gse1, Mrpl2, Acox3, Ptpn14,
Gopc, Cirbp, Zfp235, Ubr7, Dnajb12, Cxcl14, Kmt5c, Gm20715, Tenm4, Rassf10, Map3k11, Actn4, Acss3, Desi2, Ubxn1, Pigw, Tmem126a, S100a1, Stn1, Dcun1d5, Arhgap21, Nprl3, Cttnbp2, Aqp4, Pygl,
Cacna2d2, Slc9b2, Grb7, Timm13, Kcns1, Hdac7, Irs2, Ppard, Zfp689, Clca3b, Tmem52b, Disp2, Zfp646, Kdm4d, Apba3, Pnp, Wdr31, Chordc1, Slc29a2, Arel1, Zdhhc6, Rps11, Coa4, Popdc1, Trnau1ap,
Bri3, Aar2, Fnta, Usp8, Syt11, Gtpbp1, Mmp23, Pbk, Sf1, Dtx1, Mgam, Gm7008, Fbln5, Dlst, Tceal5, Nudt13, Inpp4b, Dapp1, Cryab, Snrpb, Prps2, Plaa, Ndufa7, Ankra2, Cemip,
Zfp282, Tbce, Id3, Pnldc1, Fra10ac1, Dars2, Ighmbp2, Adora2b, Cbr1, Mapt, Stra6, Sppl2b, Pcid2, Csnk1a1, Abca14, Fhl2, Bcdin3d, Vps33a, Mpg, Nudt2, Rnf220, Rtn1, Tmem39a, Izumo4, Usf2,
Ipo4, Zfp827, Slc16a14, Kpna3, Plxna2, Hccs, Slc25a36, Fxyd1, Arhgap18, Krtcap3, Prmt5, Stard3, Pfdn5, Crbn, Kcnn4, Mmp14, Inpp1, Thy1, Wwtr1, Hdac1, Apbb1, Rps3a1, Vgll4, Cul5, Ccdc159,
Sim2, Cmc4, Notch1, Pabpc1l, Cadm3, Dnajc13, Mid1ip1, Ap3s1, Mettl13, Dnah7a, Polr2f, Fam216a, Zfp268, Lratd1, Phc2, Rhoa, Cul3, Gm19426, Vrk1, Lamc1, Zfp280c, Pde4d, G3bp2, Ptpru, Spink8,
Mad2l1, Brme1, Rin3, Cdan1, Ndufc2, Polr2b, Cct5, Snf8, Ttc21a, Col20a1, Aph1a, Zfp36, Ndufs6, Sema3d, Rcor3, Klhl22, L3mbtl4, Snrnp35, Hoxb5, Xpa, Slc16a10, Ttc4, Clybl, Nek4, Ogdhl,
Ets2, Ralbp1, Rint1, Btbd3, Tmem42, Abca15, Helz, Sec16a, Tspan4, Ddhd1, Ssbp3, Marchf1, Dync1i1, Syncrip, Ythdf1, Lrrc66, Gpt2, Alkbh8, Aif1l, Ephx1, Hoxb1, Arhgef5, Metap1d, Vkorc1, Prim2,
Zfp62, Phldb1, Mkks, Actb, Aopep, Tsacc, Ddb2, Pnpla3, Phf14, Dtymk, Dpagt1, Unc5c, Tuba1a, Mfsd6, Dach1, Spag16, H2ac23, Mat2b, Det1, Srrm1, Lgmn, Mrc2, A630023A22Rik, Lrrc8c, Utp25,
Rps27a, Slc25a32, Tnni2, Acad9, Mcts1, Mllt3, Btc, Stx8, Adcy3, Ddr1, Slc4a4, Ipo11, Tdrkh, Pabir2, Scrn2, Tbc1d9, Lrfn5, Mtfp1, Adgra2, Bcl6, D7Ertd443e, Shf, Cmip, Eogt, Trpa1,
Nf1, H2ac4, Scaf8, Eif2a, Jph2, Fbxl18, Ddx41, Cdhr1, Crybg3, Nutf2, Rwdd2b, Lamc3, Tnip2, Nicn1, Gins1, Sh2d4b, Kdm5a, Arpc3, Zfp414, Nsun6, Mrps24, Gprin1, Matn2, Izumo1r, Hcar1,
Steap2, Ptdss2, Hmx2, Pot1b, Fam114a2, Commd1b, Dock9, Ebp, Inka2, Sdf4, Rptor, Pask, Ube2z, Speg, Rmdn3, Map2k6, Zwilch, Gbp9, Ric8b, Sorl1, St8sia4, Gal3st3, Spag1, Rab37, Cers2,
Pcbp2, Hnrnpa3, Tedc1, Nosip, Trp53rkb, Ncapg2, Armcx6, Ptgr3, Stk3, Ttc16, Runx1t1, Sprr2j-ps, Rmnd5a, Prpf18, Pard3, Evi5, Ak8, Snca, Marcksl1, Frmpd4, Xrcc5, Gak, Prpf4, Ccnd3, S1pr1,
Sgpl1, Ggct, Gpatch2l, Mcoln3, Adgra1, Ofd1, Socs5, Cxcr4, Keap1, Dop1b, Ccdc51, Peg10, Cnfn, Ap3m1, Ndufa5, Atf7ip2, Mrpl58, Nfat5, Capn5, Fhip1a, Trafd1, Snapin, Tdrd6, Gmfb, Rpl13a,
Zfp872, H3c1, Ints2, Plxna1, Lzic, Map3k12, Idi1, Zfp935, Lamp2, Sspn, Tube1, Cfap61, Tatdn3, Sinhcaf, Cthrc1, Zfas1, Hmox1, Chmp1b2, Nhs, Grm1, Chrna10, Tfam, Tab3, Chaf1a, Rab1b,
Flot1, Rasd2, Tymp, Zkscan8, Pgpep1l, Limd2, Atp2b1, Mettl25, Mto1, Asb3, Aup1, Rwdd1, Tssc4, Rgs17, Ankrd6, Kank3, Nfkbiz, Nab2, Ptger1, Ddx1, Pld2, Mff, Ttl, Gm11042, Tmem179,
Gfus, Zfp804b, Polr3f, Lztfl1, Prrt2, Wdr33, Bnip1, Aox2, Sema4f, Osbpl5, Safb2, Krt222, Pgm2l1, Sap30bp, Commd3, Men1, Traf3ip2, Atxn2l, Enpp2, Phlpp2, Usp6nl, Atf7, Tomm7, Kat6b, Wdr53,
Artn, Abca13, Sema6d, Metap1, Xylt1, Nemp2, Sirt6, Prorp, Mstn, Phgdh, Pot1a, Pld1, Nr5a1, Cyp2j6, Sash1, Rps29, Ubr1, Fam219a, Myl6, Slc25a15, Xkr6, Txlna, Cyfip2, Abcd2, Pde1a,
Dnajc5b, Dync2li1, Lsm1, Bora, Cops2, Prelid3b, Plxdc2, Zfp518a, Col9a1, Akirin1, Psat1, Ttc9, Nme3, B3galt4, Cycs, Pigx, Fbxl2, Ube2t, Dusp15, Yipf5, Snrpd3, Larp7, Idh3g, Psme2, Dst,
Htra2, Arpc1b, Mcph1, Cnst, Flt3l, Mapk9, Prcp, Ca9, Dnm1l, Polr1has, Zfp457, Rpl7, Prkcb, Ap5m1, Coq10b, Fbxw7, Wtap, Fam53b, Slain1, Taok1, Pbx1, Rag1, Zfp974, Hoxc4, Pdzph1,
Pcdh19, 4933406P04Rik, Mesd, Tmem119, Pttg1, Ddb1, Bzw1, Nkd2, Slirp, Poln, Mterf3, Prss16, Clic4, Zfp148, Sfrp2, Rpl38, Calm3, Lyar, Rxra, Gm3625, Cox7a1, D5Ertd579e, Slc23a2, Csrp1, Gas1,
Raf1, Disp1, Mrpl48, Rps18, Cpa2, Alkbh3, Sh3gl3, Dhrs3, Rnf207, Rab18, Wasf1, Prpf6, Zscan22, Luzp1, Rasd1, Nek9, 2410002F23Rik, Tmem86a, Rnf187, Nck2, Thumpd3, Zcchc4, Cisd3, Ubxn6, Prim1,
Isg20, Srsf2, Fig4, Mtnr1a, Mfap3, Ust, Cchcr1, Epb41, Fzr1, Mtg1, Rp2, Dusp19, P2rx3, Ebf1, Ythdc1, Ppm1a, Inafm2, Plscr2, Mtor, Hvcn1, Bard1, Dek, Senp2, Cep164, Eif4a3,
Dad1, Glmp, Glrx3, Ankrd50, Ids, Flvcr1, Slc27a3, Ralgapa2, Best1, Zc3h11d, Stmnd1, Zbtb21, Tbcel, Vegfd, Slc4a8, Adtrp, Gart, Rreb1, Mink1, Mymx, Fundc1, Lcmt2, Tbl1x, Espl1, Jdp2,
Lsm11, 4921508M14Rik, Cbx5, Tmem198, Pabpc1, Pla2g7, Cfdp1, Rps19bp1, Ctcf, Srr, Bsdc1, Pold4, Cnot6l, Gid4, Degs1, Inafm1, Gdf9, Nelfcd, Nfx1, Mfsd1, Arl6ip6, Mycbp, Pinlyp, Dnajc24, Cdv3,
Rnft1, Gtf2h1, Matk, Sdhaf4, Igf1r, Scml4, Sgk3, Nol12, Chd4, Ptcd1, Defb21, Selenon, Cbr4, Zfp768, Ubl7, Cdc26, Hsd17b14, Gsta3, Spmip8, Nmu, Pcdhgc3, Cramp1, Btrc, Lcmt1, Tnip1,
Sp9, Nrf1, Zcchc2, Ankrd24, Lrrc30, Hnrnpc, Tnnt2, Dctn1, Pcdhgc4, Igsf10, Map3k10, Sfmbt1, Ppp6c, Ubap1, Slitrk2, Arhgdib, Eva1a, Tdrd7, Msh6, Eif3a, Ess2, Bmp5, Pank1, Ttll13, Zfp383,
Gm3086, Tcf3, Babam2, Cdh1, Zfp516, Cpt2, Cdh22, Cdkl3, Col16a1, Golga7, Trps1, Snupn, Wbp1, Armcx2, Drd5, Scg3, Ybx1, Lmo2, Bace1, Cd9, Pcmt1, Ywhaq, Smim1, Zfp40, Phka2,
Sgms2, Tec, Clec10a, Tmem80, Cep120, Blmh, Pygb, Ifit1, Dgcr8, Pomk, Bbc3, Drg2, Cdk10, Lmntd1, Zfp28, Ttc12, Akr1b10, Tex10, Ggt1, Tti2, Ccnf, Msh3, Ldlrap1, Mrnip, Oas1c,
Tom1, Flnb, Hat1, Icosl, Tex14, Col24a1, Strbp, Rab40b, Clspn, Nfkbib, Cpap, Htr1f, Usp43, Tbpl1, Nipal3, Txnl4b, Cldnd1, Pabpc4, Abcb11, Ankrd17, Zfp617, Ppm1e, Fndc11, Purb, Ube2v2,
Tomm40l, Mtln, Bcar3, Tsga13, Epb41l3, Arih1, Smg5, Gpaa1, Epc2, Lsm5, Dsp, Slc17a6, Tufm, Oxr1, Mpp2, Tmed3, Gm20431, Nt5c1a, Gphr, Nr1h3, Akr1c6, Sox12, Psmd6, Grem2, Rassf8,
Zbtb26, Tcf4, Cpz, Mib1, Uchl4, Apba1, Azin2, Fabp12, Lzts2, Ttc23, Dyrk3, Uqcr10, Taf5, D16Ertd472e, Cdc7, Srgap3, Ect2l, Fdft1, Map2k3, Rnf4, Lrch4, Pole4, Cpsf4l, Wipf1, Tmigd3,
Nudt6, Nup93, Stk4, Cpn1, Rsph9, Zbed6, Cacna1c, Klhdc8b, Tmem9, Slit3, Hk1, Pgap6, Yae1d1, Mpnd, Hc, Thumpd2, Tigit, Mpc1, Ctdnep1, Map9, Kmt2b, Fsip1, Ppih, Stx5a, Matn3,
Plp2, Nrp2, Pcyox1l, Znhit6, Kcmf1, Tbca, Tpi1, Selenow, Rmdn1, Rtn4ip1, Gls, Kars1, Mbnl2, Pik3ip1, Stc2, Bicd2, Lsg1, Kbtbd4, Grb2, Lactb, Ipo13, Farp1, Abl2, Mrps17, Ghitm,
Siah2, Med8, Cfp, Tmem120a, Dnah7b, Surf6, Nop58, Rps27l, Frrs1, Tsen15, Zfp759, Lax1, Gm10964, Msl1, Rgs6, Akap8, Bcl6b, Trbv29, Tmem270, Plagl1, Bet1, Rasgrp3, St3gal2, Acacb, Med15,
Slc4a2, Cyb561d2, Psmd12, Naa30, Me3, Napepld, Tgfb3, Rsl1d1, Rpp30, Rgmb, Atp2c1, Rhbdd2, Sptb, Rrbp1, Casq1, Nop53, Pitpnc1, Scrib, Btd, Pih1d2, Fndc4, Ucp3, Sez6l2, Herc3, Slc25a4,
F8a, Aoc1, Armc6, Slc2a4, Cmtr2, Bbs10, Osbpl10, Srp19, Tubb2a, Ppp1r3c, Son, Nhlrc3, Galnt17, Ppp2r5d, Erich3, Lamtor4, Ccdc74a, Nol10, Zfp422, Bend5, Man1a2, H2-Q10, Hmgxb3, Imp4, Nup54,
Clns1a, Cox10, Arb2a, Camkk1, Plxna3, Syt2, Vps41, Gm20422, Ankrd40, Zfp592, Ovca2, Rhou, Gtf2e1, Mest, Pank4, Camk2a, Lmna, Gale, Usp16, Gpd1, B230307C23Rik, Hsf1, Sgcd, Mplkip, Acy1,
Atp6v0d1, Exosc5, Asap2, Mmp28, Pi4ka, Plekha4, Zfp467, Coa7, Exd2, Rnf41, Zfp280d, Rev1, Arsg, Nsl1, Araf, Tmeff1, Ehmt2, Dnajc11, Plin3, Hspa1a, Bcl7a, Tmcc1, Glul, Ppp2r2a, Afmid,
Fbxo17, Rnf138rt1, Arpc1a, Thap1, Dlx4, Slc4a7, Gm9922, P3h2, Dnal4, Rfx5, Hoxb6, Rad17, Map4k4, Klhl18, Dleu7, Faf1, Minar2, Plppr1, 4930404H24Rik, Rabggta, Prdx1, Lrrc17, Dse, Ets1, Syp,
Agpat2, Mrpl19, Prpsap1, Gm21985, Usp40, Ccar2, Ksr1, Ccdc12, Prpf8, Llph, Scg2, Phf3, Arap2, Abcb1b, Ccdc38, Ciz1, Gtf2f1, Wnt11, Dnttip1, Hdlbp, Flrt1, Fgfrl1, Slc28a2, Kcnab2, Riok3,
Hnrnpul1, Khnyn, Commd9, Apmap, Cyyr1, Mov10, Gm20695, Dnaja1, Dus1l, Ttc41, Pdk1, Tfap4, Larp1b, Dennd4b, Fbn2, Mttp, Clstn2, Ppp3cc, Dtwd2, Cops4, Rtcb, Ccdc137, Tvp23b, Il20rb, Zbtb25,
Rsl24d1, Tmem94, Czib, Prmt3, Med4, Lmln, Trappc10, Arfrp1, Nup107, Hepacam2, Tarbp2, Dcdc2c, Slc6a13, Rem1, Fancg, Pex12, Mcrip1, Abr, Pdgfrl, Mmaa, Ppp4r3b, Ehhadh, Trim21, Prkar2a, Srsf11,
Nup42, Brinp2, Fate1, Cracr2a, Lrrc8a, Haus6, Hnrnpul2, Igfbp1, Slc6a17, Creb3l4, Ints10, Gja1, Wfikkn2, Bsnd, Tmem163, Etnk2, Rpl36a, Abca2, Rragb, Lmbrd2, Cfap126, Cbl, Tceanc2, Hnrnpl, Bcap29,
Lrpprc, Specc1, Srf, Dhx35, Pcdh1, Vamp1, Oxsr1, Shroom1, Stt3a, Ankrd27, 1700056E22Rik, Zfp707, Gramd1a, Baiap2l2, Tmem121b, Fpgs, Cntn5, Pdha1, Phactr2, Podnl1, Ppcdc, Adh1, Stx7, Rcor2, Otop1,
Cdnf, Rad9a, Metrnl, Chmp3, Atp6v0c, Cdh18, Prlr, Txndc15, Kcnt2, Cep76, Ttc38, Muc1, Cd34, Tubg2, Gpr160, Adcy10, Cul4b, Snap23, Tmc7, Copg1, Krt75, Arrdc3, Gpr18, Rhoc, St3gal6,
Wdr75, Cdk8, Smc2, Zcwpw1, Magi1, Ark2n, Zcchc24, Hmg20a, Ptpdc1, Akr1c19, Ints4, Haus8, Rabgap1, Aftph, Tsc22d4, Coro6, Sncaip, Hinfp, Pomgnt1, Ddx24, Vstm4, Ppp4r1, Capza2, Sik1, Cd300a,
Ankrd39, Galnt1, Tmem191, Zfand1, Tcof1, Dbndd2, Wee2, Wwox, Cacnb2, Plscr1, Tmem234, Pon2, Csk, Cfap20dc, Gss, Zranb2, Rnf130, Nat8f1, Zfp583, Ctdp1, Srrt, Osbpl9, Fmn1, Pkp4, Slc25a26,
Foxo6, Klc3, Slc30a10, Tpst2, Tle6, Kcnk6, Ndufa1, Isy1, Ovol2, Myrf, Ppil6, Map2k5, P4ha2, Sh3rf2, 9530068E07Rik, Map3k20, Celsr3, Ntpcr, Mtmr14, Klhl24, Lmbr1l, Pde9a, Dok2, Wiz, Atp10d,
Efl1, Rnf139, Ldah, Cbx4, Capn9, Fbxo7, Pagr1a, Sfxn1, Tex48, Pik3r3, Grik2, Ephb1, Baiap2, Creb1, Cntnap5c, Utp11, 4933424G06Rik, Tm9sf4, Mamstr, Pyroxd1, Chuk, Vpreb1a, Rbm20, Lurap1l, Ncf2,
Mettl4, Mreg, Etaa1, Adss1, Nudcd3, Clasp1, Frem1, Lbp, Fuom, Rasal2, Zfp524, Asic5, Frzb, Bbx, Pcbd1, Eif4ebp2, Adck5, Eny2, Med14, Trem1, Rras2, Srrm3, Smg6, Rbbp5, Ppfia2,
Qsox1, Itpka, Ppp1r15a, Ceacam1, Cdc25b, Sbds, Lrrc41, Tcp11, Lsm14a, Pkd2, Ranbp17, Cdh4, Ino80d, Cdc42, Tm2d2, Chfr, Herpud1, Add3, Zbed4, Nexn, Slc19a2, Rrp7a, Tomm22, Zbtb41, Gfod1,
Naa15, Pqbp1, Rbp2, Hacd1, Fam20a, Noc3l, Selenoi, Otulin, Rdh13, Tnrc18, Ift38, Zmym6, Stkld1, Srm, Mycbp2, Wdr93, Hlf, Pcsk5, Polr2j, Klc1, Polm, Fn3k, Irf7, H2ac7, Tmem138,
Tfcp2l1, Cct3, Dnajb1, F2r, Epb41l4a, Pitpnm3, Adam22, Fam220a, Trim54, Mars2, Prpf40b, Kynu, Hapln1, Ckap5, Ogt, Xrcc6, Grem1, Xbp1, Myo9b, Rabl3, Npas2, Fgf7, Gm26965, Rtraf, Ankrd45,
Efcab11, Macf1, Cntfr, Drc5, Parva, Sap30, Sigmar1, Cacna1h, Uqcr11, Fmnl2, Rdx, Aldh1b1, Cep112, Gm42688, Serpini1, Cimap1d, Cwf19l1, Insl6, Mpv17l2, Nin, Ric8a, Fancc, Safb, Spaca9, Acsf3,
Rfc1, Sod1, Cpne7, Atg12, Tgoln1, Ptpn21, Atg16l1, Gfm1, Dhx30, Tnfrsf11a, Ptpn6, Eif5a2, Tgfbi, Zbtb18, Atf2, Phlpp1, Wdr11, Daam2, Tnc, Traip, Capn6, Ifitm7, Zfp959, Smpd4, Gm12728,
Lamp1, 1700010I14Rik, Gpn2, Ifi30, Seh1l, Col12a1, Cyb5r3, Numb, Stmn1, Stk36, Plod2, Lgr6, Tbc1d32, Zbtb43, Ier3ip1, Srp72, Fchsd2, Map3k3, Pramel12, Tubg1, Dpf3, Gm37240, Tsc22d1, Ttc17, Cog8,
Agpat3, Klhl13, Gm12258, Mrpl17, Pggt1b, Ntan1, Chst10, Atn1, Sec23b, Mgat4a, Litaf, Shroom4, Cenpn, Ly6g5b, Des, Cks1b, Ino80b, Psmd8, Hrk, Tmem183a, Catspere2, Jmjd1c, Eef1e1, Bpgm, Nhp2,
Rpl22l1, Morn5, Gria2, Peds1, Nubpl, Zfp449, Wasl, Pex3, Urb2, Capn7, Tspyl5, Gsn, Ccdc88c, Etnk1, Psd4, Chpf, Cyb5a, Hacd2, Amer1, Ovol1, Mrfap1, Ppfia3, Cdk6, Cebpzos, Mknk2,
Trim41, Commd8, Dnajb4, Spidr, Echdc3, Hilpda, Simc1, Cidea, Ifitm1, Gpcpd1, Inha, Bltp1, Zmpste24, Supt6, Cpne5, Gad1, Zfp87, Sox11, Fmnl1, Pdcd10, Cdkn1c, Mrln, Yif1b, Zfp39, Manf,
Gls2, Cers6, Mdc1, Rab3d, Ltv1, Orc1, Zfp13, Btbd8, Kbtbd6, Abhd17a, Ppp1r7, Ctnna1, Fau, Lamb3, Otud4, Acsl3, Gin1, Pigz, Vps18, Ctdspl2, Lman2l, Lrp6, Tnfrsf23, Lancl2, Slc39a10,
Plcb1, Rsrc1, Psmd11, Tap1, Btbd19, Ahcyl2, Cyfip1, Mtmr3, Taf9b, Atp2b2, Eif2s3x, Vmn1r4, Tmem101, Pigo, Pdss2, Tmem106c, Wdr48, Dlgap4, Trbv5, Taok3, Kiz, Tead2, Ecscr, Cklf, Rab11fip4,
Ndufc1, Psmb9, Zfp784, Rnf8, Cdca5, Ggnbp1, Cwc15, Vps35l, H2ac25, Elof1, Edem2, Ckap2, Atrn, Nsrp1, Rnf103, Slc9a2, Stil, Pias1, Ankdd1b, Micu3, Zbtb35, Mok, Hsbp1, Trpc4, Smad4,
Pdcd6, Rab22a, Krt7, Coro7, Siah1b, Iqch, Ptms, Taf10, Grin2a, Pnn, Rpl31, S100a16, Sgsm3, R3hdm1, Mrs2, Tspan1, Clec16a, Polg, Cenps, Mylk3, Gtf2h2, Zswim6, Zfp74, Sort1, Snapc2,
Ctdsp2, Areg, Kit, Wdr47, Bola1, Lsm10, Foxk1, Lin54, Ebf4, Polb, Ncbp2as2, Wdr7, Zc3h11a, Ttll12, Kcnj4, Rab23, Mrpl28, Tpm3, Dhdds, Bdnf, Wls, Zfp1008, Thbd, Psph, Lrrc34,
Ccdc43, Uckl1, Cpsf1, Ngef, Pank2, Nup37, Taf9, Map1lc3b, Pim2, Ercc6l2, Rassf7, Dusp2, Atr, Gm26620, Bbs5, Tef, Spock2, Tor2a, Gpr20, Tbc1d31, Kcnh6, Fstl3, Slc27a6, Cenpo, Azin1,
Arl6ip1, Ankrd1, Arhgap12, Nbeal2, Trmt44, Phax, Prox1, Zfyve28, Cdk5rap2, Fndc3c1, Adra1b, Hax1, Gemin6, Sfrp1, Calr3, Adprs, Cpsf6, Elovl7, Cilp2, Lca5, Taf1a, 4930579F01Rik, Otud1, Slc13a2, Mis18a,
Acaa1a, Tgfbrap1, Oxld1, Mn1, Syt10, Cox6a1, Irf6, Eif3l, Nabp1, Isoc2a, Rab11a, Jade3, Ints13, Epor, Ifitm6, Hemk1, Snapc4, Mug1, Agk, Gpc3, Ripply2, St7l, Fubp3, Fancf, Irf3,
Wnt5b, Mafg, Cldn1, Il2, Zfp189, Rilpl2, Senp6, Selenbp1, Coro1b, Gm20503, Rbm38, Cpe, Ppia, Pipox, Mettl2, Mrpl1, Lmf2, Echdc2, Dnajc15, Eif4b, Sptan1, Ptma, Dpysl2, Cenpa, Sclt1,
Mbd6, Mpp1, Lrfn1, Capn10, Mamdc2, Sowahd, Tox2, Fgfr1op2, Nsfl1c, Fbxl17, Ppp1r3b, Dtl, Impa1, Eeig2, Pabpc4l, Ttc33, D630039A03Rik, Casz1, Gfpt2, Anapc15, Hoxc5, Sprn, Mfrp, Zfp458, Arl5a,
Rnf135, Fitm2, Impdh1, Grifin, Fndc3b, Borcs7, Fbxo42, Alyref, Dnajc9, Nup210, Tefm, Zc2hc1c, Cactin, Aqp3, Brms1, Trbv13-2, Mro, Eya1, C2, Ppp1r42, Tmem209, Nr0b1, Vps52, Ankrd22, Klf13,
Hoxb9, C1ql1, Cinp, Ndc80, Hoxa5, Chd8, Kcne4, Slc39a3, Atg4d, Lrrc1, Pcbp4, Tedc2, Dyrk1a, Ggact, Tnfrsf25, Rexo5, Triobp, Zc3hc1, Armc1, Ism1, Hoxa9, Enah, Dnai4, Fiz1, Btnl10,
Etfdh, Myo6, Ywhah, Vps72, Rph3al, Atxn7, Akt1s1, Srd5a1, Capza1, Pdcd2, Cbx6, Tamm41, Stk38, Acbd6, Rasl10a, Rpl18, Dgat1, Mprip, Herc2, Rara, Tmem67, Mrpl55, Gripap1, Hoxa11, Ncoa5,
Galnt5, Mpv17, Fbxl3, Ap1b1, Anks3, Myo7b, Gm527, Tbc1d4, Coq5, Tob2, Prickle1, Exoc4, B4galt5, Ssx2ip, Zfp655, Gpx6, Arl6ip4, Pld6, Nfyb, Katna1, Ccdc126, Atp1b3, Ablim3, Aldh1l2, Arsb,
Abhd13, Wdr83, Alg6, Dpysl3, Dll1, Mcl1, Map2k1, Ppp1cb, Col9a2, Lmx1a, Pigg, Gnao1, Rab11fip1, Hnrnph1, Stx16, Zbtb14, Sec22b, Ednrb, Cfap57, Uchl3, Ubc, Drc10, Rps27, Aff4, Stpg2,
Mob3b, Lrp11, Orai2, Git2, Fkbp14, Cd200r1, Ccnl1, Cpb2, Tmem177, Eif1, Syde2, Sord, Mynn, Ptbp3, Hnrnpf, Eml4, Pofut2, Xab2, Fam167b, Nr2f6, Slc49a4, Sbsn, Btf3l4, Lama2, Trim63,
Clip3, Spdl1, Cox6b1, Sat1, Osgin1, Itfg2, Foxj3, Rbm42, Mmgt2, Clba1, Gm4841, Osbp2, Rrp8, Lemd3, Tmem167b, Pex10, Zfp438, Shank3, Nnt, Itpr1, Esp8, Apbb3, Hoxa6, Sin3b, Cnot8,
Reps1, Cox19, Sall4, Slc39a13, Mrps22, Commd5, Smim10l1, Enkd1, Gpx3, Lmf1, Mcub, Gramd2a, H2bc14, Ints1, Ube2q1, Pip4k2c, Psen1, Mrgbp, Echs1, Kcnmb4, Cbfa2t2, Grik3, Ruvbl2, Gipc2, Cep83,
Fgd5, Dlgap1, Adcy2, Bbs7, Pik3cg, Rbms3, Ptprt, Cacna2d1, Pitpnm1, Ap1s2, Adam23, Gm26566, Gm10941, Rab11b, Tmem260, Trim71, Eea1, Tdrd5, Barhl1, 8030441M13Rik, Ccr9, Nkx3-1, Rnf144b, Hectd4, Gnl2,
Mr1, Tmed4, Myh11, Map3k4, Emid1, Mzf1, Sox6, Cfap97, Slc13a1, Ulk4, Cd300c, Tgtp2, Prodh, Ppp4c, Idh2, Rcbtb2, Ppp2cb, Dbn1, Mtg2, Entpd7, Dcaf1, Sdad1, Mbtps1, Mtus1, Cracr2b,
Cnnm1, Ecd, Huwe1, Cdip1, Snrnp48, Fkbp9, Gkap1, Drc1, Sft2d1, Timm21, Lrrc71, Htr4, Dnajc21, Wsb1, Hycc1, Tspan33, Dock10, Kcna4, Ank3, Rnf125, Wdr81, Uxt, Noa1, Efcab14, Rpl17,
Zc3h12c, Larp1, Socs4, Sh3rf1, Pla2g2e, Arpc5l, Nr1h2, Ptgs2, Pgbd5, Fuca2, Cabcoco1, Lrrfip2, Opa3, Fam227a, Arpc5, Psme3, Ccdc27, Hdhd5, Gar1, Slc5a8, Pxn, Stam2, Septin4, Rps20, Marchf4,
Cdkn1a, Fasn, Fh1, Tmem243, Pramel51, Svop, Zbtb49, Pwwp3b, Mrps11, Tor3a, Vamp4, Hspa12b, Polr1f, Tro, Gm10722, Trpc4ap, Wdr1, Tmem223, Neurod4, Dnase2a, Por, Ptprd, Pacs1, Ext2, Morn4,
Anp32b, Col7a1, Trpm6, Myo5b, U2surp, Dynlt2b, Rab36, Rnaseh2a, Smpd1, Vcpkmt, Kif15, Dnajb9, Cspg4, Gabra2, Tab2, Clec11a, Mad2l2, Aurkaip1, Rrm2b, Qtrt1, Padi4, Ptpn12, 2310022A10Rik, Or8g53, Xntrpc,
Sertad2, Mtrex, Ehmt1, Ift74, Ppp2r2b, Hoxd12, Copb1, Raet1e, Bcat2, Tshz2, Gbf1, Gnb3, Ppp3cb, Smcr8, Pold3, Fbll1, Cdk2ap1, Bid, Ece2, Itgav, E2f5, Mllt1, Tesmin, Neil2, Peg3,
Tmem132a, Emsy, Uap1l1, Nmral1, H2bc9, Plxnb1, Zbtb33, Pvr, Nat10, Plxnd1, Slc22a30, Smad6, Zfp65, Upk1b, Galnt10, Gpn1, Egfem1, Has2, Sacm1l, Trappc3, Nlgn2, Ccdc186, Mettl14, Utp23, Ssh3,
Fem1a, Elmod3, Gk, Vma21, Usp28, Plekhh1, Psmc4, Susd1, Sh2d5, Exosc4, Mdp1, Rpap3, Rrp12, Kctd12, Caap1, Mrpl16, Cacna2d4, Eef2k, Zfp687, Syap1, Wars1, Grin1, Usp22, Adgrg1, Ublcp1,
Arhgap17, Zfp963, Rubcn, Rab3il1, Gtf2h3, Zfp747l1, Pex11a, Slc11a2, Tlcd4, Gbp8, Fam120b, Aagab, Ado, Ghsr, Rpl6, Elk3, Chic1, Ddx39a, Zbtb40, Nqo1, Clrn2, Tmem131, Pogz, Serf2, Fgf2,
Tars1, Zbtb1, Gcdh, Fxyd2, Ythdf3, Ppdpf, Draxin, Amotl1, Alpk2, Wwp1, Cfap36, Haspin, Sumo2, Zfp410, Cand1, Enc1, Fndc3a, Nipsnap1, Jmjd7, Oacyl, Ap1m1, Cep19, Ccdc102a, Lrrn4, Nsmaf,
Cgrrf1, Plpp6, Pbx3, Trim13, Thbs1, Xpnpep2, Kbtbd2, Usp33, Prss50, Aarsd1, Park7, Cdh23, Lin7b, Cacng1, Cntd1, Hoxa2, Tmem117, Pnkp, Krtap13-20, Wdr89, Eef2kmt, Tmbim1, Hbq1b, Ap1g2, Crk,
Sox30, Myo7a, Nmd3, Lhfpl2, Polr1h, Cmss1, Sacs, Ssr2, Atg10, Tepsin, Vmp1, Fer1l6, Memo1, Fmo1, Cecr2, Slc29a4, Grm7, Procr, Pfkfb3, Jakmip1, Lrrfip1, Plppr2, Ubl4a, Tbp, Lman2,
Hnrnpa2b1, Slc25a10, Wif1, Zfhx4, Chtf18, Cerk, Kif3b, Birc6, Ptprg, Zbbx, Meox1, Capns1, C1galt1c1, Usp35, Ptgis, Rilp, Lrrc73, Tmem115, Senp5, Zfp24, Rps6, Gne, Trpc3, H2aj, Prkaca,
Mfng, Gatb, Tbc1d10b, Grip2, Uqcc4, Ppp1r21, Cibar1, Pdcd2l, Galntl6, Afg3l1, Tsr2, Adamts16, Pimreg, Sec13, A830005F24Rik, Adgrb1, Wdr74, Fadd, Ppp2r5b, Sdhb, Ston1, Rasl12, Snai1, Mtx3, Agfg1,
Il7, Nr2c2, Lig3, Cntnap2, Msantd3, BB014433, Kcnb2, Anxa2, Bloc1s2, Gm20390, Mitf, Mast2, Dcp1b, Uba52, Togaram2, Plppr5, Api5, Cdk14, Ckap4, Taf6, Snn, Camk1, Sf3b2, Rab1a, Agap3,
Zfp536, Ankrd52, Lrrcc1, Prmt9, Ptprm, Gcnt2, Tlcd1, Arhgef19, Sult1b1, Rtf2, Bod1l, Trir, Slc35g1, Cux2, Ldha, Nell1, Rbm41, Ldb1, Rubcnl, Parp11, Ccdc73, Pisd, Tnfaip2, Stom, Oxct1,
Emc3, Phb1, Secisbp2l, Aox3, Ddx52, Ptpn3, Ccdc15, Psg16, Thg1l, Tmcc2, Gipc1, Fibcd1, Stx4a, Cul4a, Cs, Chmp4b, Cops5, Fth1, Mapk3, Daxx, Ccdc136, Iqgap1, Med24, Fkbp5, Ift140,
Tma16, Timm50, Lhfpl7, Tet2, Zfp319, Slco3a1, Slc9a7, Acbd5, Fstl1, Rimbp2, Slc2a12, Nap1l3, Tmtc2, Zfyve9, Otogl, Gpr158, Ptpn11, Pcm1, Kmt5a, Gdf11, Hcfc1r1, Tex9, Kidins220, Slmap, Stat3,
B3galt5, Gtf2i, Rhcg, Smim17, Zfp385b, Pelp1, Thra, Engase, Tead3, Gpr137b, Gtf3c3, Oxct2a, Grm4, Sri, Wdfy2, Ryk, Rusf1, Drd1, Aasdh, Fbxo32, Selenov, Ktn1, Pold1, Sin3a, Itgb1,
Atxn1, Lrig2, Mybphl, Zfp60, Macrod2, Prrt3, Fbxl12, Cpxm1, Atp6v1d, Nfkbid, Pdzd2, Cebpz, Tmbim4, Poc5, Magoh, Septin9, Chp2, Ccnd2, Adamtsl1, Lypd1, Gm20532, Slc7a6os, Mta1, Fdx2, Zswim7,
Abcb6, Hras, Mtmr4, Ndufaf8, Frem2, B4galt7, Cdc25a, Dio3, Plekhf1, Tctn3, Ccdc6, Prkaa1, Txndc12, Mrps14, Lnx1, Vps28, Lbx2, Ephx3, Tnfrsf1a, Txnrd1, Cyren, Wdr70, Scnn1g, Fzd8, Tk1,
Med26, 2810408A11Rik, Tcf21, Dact3, Ajuba, Rilpl1, Myh1, Psma6, Xpo6, Lmod1, Bcl2l11, Spg21, Ajm1, Chadl, Msh5, Fam110a, Exoc7, Ripk1, Aars2, Prr14l, Rnf214, Zfp260, Ccdc80, Sike1, Tmtc4,
H2ac6, Mrpl32, Crip3, Sec24a, Dnaaf2, Opcml, Gal3st4, Bcl2l14, Nucleolin, Ppib, Zim1, Setd2, Tbc1d13, P2rx5, Qpctl, Ssna1, Ncoa2, Skida1, Eif2ak2, Mindy3, Dhx16, Slamf6, Cdc123, Dlg3, Adamts1,
Mageh1, Zfp141, Rcc1, Zfp35, Ramacl, Maml3, Pax6, Akt1, Herpud2, Gtpbp10, Bcl9, Sorbs3, Npdc1, Sstr2, Nrm, Recql4, Hivep1, Rab8a, Dcaf12, Kcna10, Begain, Cdc45, Tra2a, Tep1, Herc1
